primary ovarian insufficiency 15
Xenopus laevis, Alliance of Genome Resources disease annotations

A primary ovarian insufficiency that is characterized by onset of oligomenorrhea in the third decade of life, with small ovaries, reduced number of follicles, and elevated gonadotropic hormones and that has material basis in homozygous mutation in the FANCM gene on chromosome 14q21.

Identifier: DOID:0080872
Synonyms: POF15; premature ovarian failure 15
Parent terms: is a autosomal recessive disease; is a primary ovarian insufficiency
Evidence codes: IEA electronic annotation

Associated genes (1):
- fancm.L (FA complementation group M L homeolog): implicated via orthology, IEA based on FANCM (Hsa)
